# HALOTHANE

Organism: Homo sapiens
Source: Probes & Drugs

Targets (44):
- ATP2B2 (ATPase plasma membrane Ca2+ transporting 2): inhibitor
- KCNJ6 (potassium inwardly rectifying channel subfamily J member 6): inhibitor
- KCNK5 (potassium two pore domain channel subfamily K member 5): activator
- KCNMA1 (potassium calcium-activated channel subfamily M alpha 1): inhibitor
- GABRE (gamma-aminobutyric acid type A receptor subunit epsilon): positive allosteric modulator; drug target
- RHO (rhodopsin): other
- KCNK3 (potassium two pore domain channel subfamily K member 3): binding agent, activator
- GABRA2 (gamma-aminobutyric acid type A receptor subunit alpha2): positive allosteric modulator; drug target
- GABRA6 (gamma-aminobutyric acid type A receptor subunit alpha6): positive allosteric modulator; drug target
- GABRA5 (gamma-aminobutyric acid type A receptor subunit alpha5): positive allosteric modulator; drug target
- GABRQ (gamma-aminobutyric acid type A receptor subunit theta): positive allosteric modulator; drug target
- KCNK2 (potassium two pore domain channel subfamily K member 2): activator
- KCNB1 (potassium voltage-gated channel subfamily B member 1): blocker
- TRPM3 (transient receptor potential cation channel subfamily M member 3): antagonist
- GABRG3 (gamma-aminobutyric acid type A receptor subunit gamma3): positive allosteric modulator; drug target
- GNG2 (G protein subunit gamma 2): other
- GABRB3 (gamma-aminobutyric acid type A receptor subunit beta3): positive allosteric modulator; drug target
- HSD17B10 (hydroxysteroid 17-beta dehydrogenase 10): biochemical pActivity 4.4
- KCNK10 (potassium two pore domain channel subfamily K member 10): opener, activator; drug target
- GABRA3 (gamma-aminobutyric acid type A receptor subunit alpha3): positive allosteric modulator; drug target
- GRIN2A (glutamate ionotropic receptor NMDA type subunit 2A): antagonist
- KCNK12 (potassium two pore domain channel subfamily K member 12): inhibitor
- GABRP (gamma-aminobutyric acid type A receptor subunit pi): positive allosteric modulator; drug target
- KCNK13 (potassium two pore domain channel subfamily K member 13): inhibitor
- GABRA1 (gamma-aminobutyric acid type A receptor subunit alpha1): positive allosteric modulator; drug target
- ALDH1A1 (aldehyde dehydrogenase 1 family member A1): biochemical pActivity 4.42
- GABRG1 (gamma-aminobutyric acid type A receptor subunit gamma1): positive allosteric modulator; drug target
- GRIN3A (glutamate ionotropic receptor NMDA type subunit 3A): antagonist
- GABRD (gamma-aminobutyric acid type A receptor subunit delta): positive allosteric modulator; drug target
- GABRB2 (gamma-aminobutyric acid type A receptor subunit beta2): positive allosteric modulator; drug target
- KCNJ3 (potassium inwardly rectifying channel subfamily J member 3): inhibitor
- GABRB1 (gamma-aminobutyric acid type A receptor subunit beta1): positive allosteric modulator; drug target
- GABRA4 (gamma-aminobutyric acid type A receptor subunit alpha4): positive allosteric modulator; drug target
- ATP2B4 (ATPase plasma membrane Ca2+ transporting 4): inhibitor
- KCNN4 (potassium calcium-activated channel subfamily N member 4): inhibitor
- ATP2B1 (ATPase plasma membrane Ca2+ transporting 1): inhibitor
- KCNK9 (potassium two pore domain channel subfamily K member 9): binding agent, activator
- GABRG2 (gamma-aminobutyric acid type A receptor subunit gamma2): positive allosteric modulator; drug target
- MT-ND1 (mitochondrially encoded NADH dehydrogenase 1): inhibitor
- NPSR1 (neuropeptide S receptor 1): other
- GLRA1 (glycine receptor alpha 1): positive modulator; drug target
- ATP2B3 (ATPase plasma membrane Ca2+ transporting 3): inhibitor
- GRIN3B (glutamate ionotropic receptor NMDA type subunit 3B): antagonist
- GLRB (glycine receptor beta): positive modulator; drug target
